Phenotype: resistance to chemicals: decreased (lithium(1+))
Species: Saccharomyces cerevisiae S288C
Database: Saccharomyces Genome Database phenotype annotations
Parent terms: is a resistance to chemicals: decreased

Genes whose perturbation gives this phenotype (2):
- CRZ1 (DNA-binding transcription factor CRZ1): null, classical genetics PMID:9407035
- HOL1 (Hol1p): gain of function, classical genetics PMID:2405251
